angiosarcoma
Drosophila melanogaster, Alliance of Genome Resources disease annotations

A vascular cancer that derives from the cells that line the walls of blood vessels or lymphatic vessels.

Identifier: DOID:0001816
Synonyms: angiosarcomas; hemangiosarcoma; hemangiosarcomas
Parent terms: is a sarcoma; is a vascular cancer
Child terms with annotated genes: breast angiosarcoma (3)
Evidence codes: IEA electronic annotation

Associated genes (4):
- Myc (Myc): implicated via orthology, IEA based on MYC (Hsa)
- p53 (p53): implicated via orthology, IEA based on tp53 (Dre)
- Ptp10D (Protein tyrosine phosphatase 10D): implicated via orthology, IEA based on PTPRB (Hsa)
- Ptp4E (Protein tyrosine phosphatase 4E): implicated via orthology, IEA based on PTPRB (Hsa)

Further genes annotated to more specific terms (1):
Pvr
